Structure: hindgut proper primordium (part 1 of 2)
Species: Drosophila melanogaster
Database: Alliance of Genome Resources curated wild-type expression
Description: A(n) primordium that develops into some rectum primordium and some large intestine primordium and some small intestine primordium and some embryonic primordium of adult hindgut precursor. It develops from some inclusive hindgut primordium.
Identifier: FBbt:00000441
Parent terms: is a developing embryonic structure; is a primordium; is a posterior ectoderm derivative; part of early extended germ band embryo

Genes expressed here (589):
- zld: (embryonic stage 12, RNA in situ); (embryonic stage 11, RNA in situ)
- Ost48: (embryonic stage 11, RNA in situ); (embryonic stage 12, RNA in situ)
- GlcAT-I: (embryonic stage 10, RNA in situ); (embryonic stage 9, RNA in situ); 2 more
- CG11089: (embryonic stage 11, RNA in situ); (embryonic stage 12, RNA in situ)
- Nle: (embryonic stage 12, RNA in situ); (embryonic stage 11, RNA in situ)
- CG2915: (embryonic stage 12, RNA in situ); (embryonic stage 11, RNA in situ)
- CtIP (CTBP-interacting protein): (embryonic stage 11, RNA in situ); (embryonic stage 12, RNA in situ)
- CG4069 (uncharacterized protein): (embryonic stage 12, RNA in situ); (embryonic stage 11, RNA in situ)
- ATPsyngamma: (embryonic stage 11, RNA in situ); (embryonic stage 12, RNA in situ)
- tapas: (embryonic stage 12, RNA in situ); (embryonic stage 11, RNA in situ)
- p38b: (embryonic stage 12, RNA in situ); (embryonic stage 11, RNA in situ)
- CG11267: (embryonic stage 12, RNA in situ); (embryonic stage 11, RNA in situ)
- noc: (embryonic stage 12, RNA in situ); (embryonic stage 11, RNA in situ)
- mRpL19: (embryonic stage 11, RNA in situ); (embryonic stage 12, RNA in situ)
- pnt: (embryonic stage 11, RNA in situ); (embryonic stage 12, RNA in situ)
- Orc2: (embryonic stage 11, RNA in situ); (embryonic stage 12, RNA in situ)
- Pgant8: (embryonic stage 12, RNA in situ) PMID:16251381; (embryonic stage 10, RNA in situ) PMID:16251381; 4 more
- SAK: (embryonic stage 11, RNA in situ); (embryonic stage 12, RNA in situ)
- E(spl)mgamma-HLH: (embryonic stage 12, RNA in situ); (embryonic stage 11, RNA in situ)
- CG5021: (embryonic stage 11, RNA in situ); (embryonic stage 12, RNA in situ)
- Gfat2: (embryonic stage 12, RNA in situ); (embryonic stage 11, RNA in situ)
- Mipp1: (embryonic stage 12, RNA in situ); (embryonic stage 11, RNA in situ)
- Sec61alpha: (embryonic stage 11, RNA in situ); (embryonic stage 12, RNA in situ)
- Not1: (embryonic stage 12, RNA in situ); (embryonic stage 11, RNA in situ)
- Sf3b6: (embryonic stage 12, RNA in situ); (embryonic stage 11, RNA in situ)
- Pfas (Phosphoribosylformylglycinamidine synthase): (embryonic stage 12, RNA in situ); (embryonic stage 11, RNA in situ)
- CG9630 (uncharacterized protein): (embryonic stage 11, RNA in situ); (embryonic stage 12, RNA in situ)
- CG13082 (uncharacterized protein): (embryonic stage 11, RNA in situ); (embryonic stage 12, RNA in situ)
- sob: (embryonic stage 11, RNA in situ); (embryonic stage 12, RNA in situ)
- Tsp96F: (embryonic stage 12, RNA in situ); (embryonic stage 11, RNA in situ)
- CG5885: (embryonic stage 11, RNA in situ); (embryonic stage 12, RNA in situ)
- cad: (embryonic stage 11, RNA in situ); (embryonic stage 12, RNA in situ)
- arr: (embryonic stage 11, RNA in situ); (embryonic stage 12, RNA in situ)
- Ahcy: (embryonic stage 12, RNA in situ); (embryonic stage 11, RNA in situ)
- Nopp140: (embryonic stage 12, RNA in situ); (embryonic stage 11, RNA in situ)
- mys: (embryonic stage 11, RNA in situ); (embryonic stage 12, RNA in situ)
- Brd (Bearded): (embryonic stage 10, RNA in situ) PMID:22504274; (embryonic stage 9, RNA in situ) PMID:22504274
- l(1)G0320: (embryonic stage 11, RNA in situ); (embryonic stage 12, RNA in situ)
- Sox21a: (embryonic stage 9, RNA in situ) PMID:15943880
- Vha26: (embryonic stage 12, RNA in situ); (embryonic stage 11, RNA in situ)
- Myc: (embryonic stage 11, RNA in situ); (embryonic stage 12, RNA in situ)
- SCOT: (embryonic stage 12, RNA in situ); (embryonic stage 11, RNA in situ)
- CG12268: (embryonic stage 11, RNA in situ); (embryonic stage 12, RNA in situ)
- CG42724: (embryonic stage 12, RNA in situ); (embryonic stage 11, RNA in situ)
- Tre1: (embryonic stage 12, RNA in situ); (embryonic stage 11, RNA in situ)
- Rab23 (Rab23): (embryonic stage 11, RNA in situ); (embryonic stage 10, RNA in situ); 2 more
- Dph5: (embryonic stage 11, RNA in situ); (embryonic stage 12, RNA in situ)
- Zn72D: (embryonic stage 11, RNA in situ); (embryonic stage 12, RNA in situ)
- AnxB11: (embryonic stage 11, RNA in situ); (embryonic stage 12, RNA in situ)
- CG10903: (embryonic stage 11, RNA in situ); (embryonic stage 12, RNA in situ)
- Lime: (embryonic stage 12, RNA in situ); (embryonic stage 11, RNA in situ)
- Btk (Bruton tyrosine kinase): (embryonic stage 11, RNA in situ); (embryonic stage 12, RNA in situ)
- CG4951: (embryonic stage 11, RNA in situ); (embryonic stage 12, RNA in situ)
- CG7536 (uncharacterized protein): (embryonic stage 12, RNA in situ); (embryonic stage 11, RNA in situ)
- Mat89Ba: (embryonic stage 12, RNA in situ); (embryonic stage 11, RNA in situ)
- fj: (embryonic stage 11, RNA in situ); (embryonic stage 12, RNA in situ)
- Best2: (embryonic stage 11, RNA in situ); (embryonic stage 12, RNA in situ)
- Taldo: (embryonic stage 10, RNA in situ) PMID:12459274
- wrm2: (embryonic stage 11, RNA in situ); (embryonic stage 12, RNA in situ)
- Tsp42Ee: (embryonic stage 11, RNA in situ); (embryonic stage 12, RNA in situ)
- aPKC: (embryonic stage 13, immunohistochemistry) PMID:10995441; (embryonic stage 14, immunohistochemistry) PMID:10995441; 2 more
- Su(H): (embryonic stage 11, RNA in situ); (embryonic stage 12, RNA in situ)
- CG9175: (embryonic stage 11, RNA in situ); (embryonic stage 12, RNA in situ)
- CG31121: (embryonic stage 12, RNA in situ); (embryonic stage 11, RNA in situ)
- cold: (embryonic stage 12, RNA in situ) PMID:21423573; (embryonic stage 12, RNA in situ); 2 more
- CG31808: (embryonic stage 12, RNA in situ); (embryonic stage 11, RNA in situ)
- Pgant35A: (embryonic stage 11, RNA in situ) PMID:16251381; (late extended germ band stage, RNA in situ) PMID:16251381; 4 more
- edl: (embryonic stage 12, RNA in situ); (embryonic stage 11, RNA in situ)
- KdelR: (embryonic stage 12, RNA in situ); (embryonic stage 11, RNA in situ)
- emei: (embryonic stage 12, RNA in situ); (embryonic stage 11, RNA in situ)
- l(3)07882 (lethal (3) 07882): (embryonic stage 11, RNA in situ); (embryonic stage 12, RNA in situ)
- bin3: (embryonic stage 11, RNA in situ); (embryonic stage 12, RNA in situ)
- GluRIIC: (embryonic stage 11, RNA in situ); (embryonic stage 12, RNA in situ)
- Ts: (embryonic stage 11, RNA in situ); (embryonic stage 12, RNA in situ)
- emc: (embryonic stage 12, RNA in situ); (embryonic stage 11, RNA in situ)
- mnd: (embryonic stage 12, RNA in situ); (embryonic stage 11, RNA in situ)
- bnb: (embryonic stage 12, RNA in situ); (embryonic stage 11, RNA in situ)
- CG5888: (embryonic stage 12, RNA in situ); (embryonic stage 11, RNA in situ)
- elB: (embryonic stage 11, RNA in situ); (embryonic stage 12, RNA in situ)
- CG11417: (embryonic stage 12, RNA in situ); (embryonic stage 11, RNA in situ)
- Fas3: (embryonic stage 11, RNA in situ); (embryonic stage 12, RNA in situ)
- CG9993: (embryonic stage 11, RNA in situ); (embryonic stage 12, RNA in situ)
- mas: (embryonic stage 12, RNA in situ); (embryonic stage 11, RNA in situ)
- Tapdelta: (embryonic stage 12, RNA in situ); (embryonic stage 11, RNA in situ)
- ImpL2: (embryonic stage 12, RNA in situ); (embryonic stage 11, RNA in situ)
- CG32564: (embryonic stage 11, RNA in situ); (embryonic stage 12, RNA in situ)
- Galphas: (embryonic stage 12, RNA in situ); (embryonic stage 11, RNA in situ)
- Trm1: (embryonic stage 12, RNA in situ); (embryonic stage 11, RNA in situ)
- CG12909: (embryonic stage 11, RNA in situ); (embryonic stage 12, RNA in situ)
- CCT6: (embryonic stage 11, RNA in situ); (embryonic stage 12, RNA in situ)
- Alh: (embryonic stage 11, RNA in situ); (embryonic stage 12, RNA in situ)
- Pgant7: (late extended germ band stage, RNA in situ) PMID:16251381; (embryonic stage 10, RNA in situ) PMID:16251381; 6 more
- tara: (embryonic stage 12, RNA in situ); (embryonic stage 11, RNA in situ)
- CG3420: (embryonic stage 12, RNA in situ); (embryonic stage 11, RNA in situ)
- ttm50: (embryonic stage 11, RNA in situ); (embryonic stage 12, RNA in situ)
- CG31381: (embryonic stage 11, RNA in situ); (embryonic stage 12, RNA in situ)
- Tsf2: (embryonic stage 12, RNA in situ); (embryonic stage 11, RNA in situ)
- und: (embryonic stage 12, RNA in situ); (embryonic stage 11, RNA in situ)
- e(y)3: (embryonic stage 11, RNA in situ); (embryonic stage 12, RNA in situ)
- Wnt10: (embryonic stage 12, RNA in situ) PMID:11335117; (embryonic stage 11, RNA in situ) PMID:11335117
- mRpL2: (embryonic stage 11, RNA in situ); (embryonic stage 12, RNA in situ)
- Taf10b: (embryonic stage 10, immunohistochemistry) PMID:10669741; (embryonic stage 12, immunohistochemistry) PMID:10669741; 3 more
- drm: (embryonic stage 11, RNA in situ); (embryonic stage 12, RNA in situ)
- CG10939 (uncharacterized protein): (embryonic stage 11, RNA in situ); (embryonic stage 12, RNA in situ)
- Srp68: (embryonic stage 12, RNA in situ); (embryonic stage 11, RNA in situ)
- vvl: (embryonic stage 11, RNA in situ) PMID:20171201
- CG7215: (embryonic stage 11, RNA in situ); (embryonic stage 12, RNA in situ)
- TppII: (embryonic stage 11, RNA in situ); (embryonic stage 12, RNA in situ)
- IP3K2: (embryonic stage 12, RNA in situ); (embryonic stage 11, RNA in situ)
- CG1440: (embryonic stage 12, RNA in situ); (embryonic stage 11, RNA in situ)
- Mcm5: (embryonic stage 12, RNA in situ); (embryonic stage 11, RNA in situ)
- wdn: (embryonic stage 12, RNA in situ); (embryonic stage 11, RNA in situ)
- peng: (embryonic stage 11, RNA in situ); (embryonic stage 12, RNA in situ)
- mRpL9: (embryonic stage 11, RNA in situ); (embryonic stage 12, RNA in situ)
- Cdk2: (embryonic stage 11, RNA in situ); (embryonic stage 12, RNA in situ)
- alpha-PheRS: (embryonic stage 12, RNA in situ); (embryonic stage 11, RNA in situ)
- Pgant5 (Polypeptide N-Acetylgalactosaminyltransferase 5): (late extended germ band stage, RNA in situ) PMID:16251381; (embryonic stage 13, RNA in situ) PMID:16251381; 4 more
- CG33158: (embryonic stage 11, RNA in situ); (embryonic stage 12, RNA in situ)
- CG6695: (embryonic stage 11, RNA in situ); (embryonic stage 12, RNA in situ)
- CG8646: (embryonic stage 12, RNA in situ); (embryonic stage 11, RNA in situ)
- mRpS10: (embryonic stage 11, RNA in situ); (embryonic stage 12, RNA in situ)
- dUTPase: (embryonic stage 11, RNA in situ); (embryonic stage 12, RNA in situ)
- mRpL52: (embryonic stage 12, RNA in situ); (embryonic stage 11, RNA in situ)
- rg: (embryonic stage 12, RNA in situ); (embryonic stage 11, RNA in situ)
- Sarm: (embryonic stage 10, RNA in situ); (embryonic stage 12, RNA in situ); 2 more
- Pepck1 (Phosphoenolpyruvate carboxykinase 1): (embryonic stage 12, RNA in situ); (embryonic stage 11, RNA in situ)
- U3-55K: (embryonic stage 12, RNA in situ); (embryonic stage 11, RNA in situ)
- Ocho: (embryonic stage 10, RNA in situ) PMID:22504274; (embryonic stage 9, RNA in situ) PMID:22504274
- CG16959: (embryonic stage 12, RNA in situ); (embryonic stage 11, RNA in situ)
- UQCR-6.4: (embryonic stage 12, RNA in situ); (embryonic stage 11, RNA in situ)
- Doc3: (embryonic stage 11, RNA in situ); (embryonic stage 12, RNA in situ)
- CG12128: (embryonic stage 9, RNA in situ); (embryonic stage 12, RNA in situ); 2 more
- msk: (embryonic stage 11, RNA in situ); (embryonic stage 12, RNA in situ)
- Elp1: (embryonic stage 12, RNA in situ); (embryonic stage 11, RNA in situ)
- ATPsynF: (embryonic stage 12, RNA in situ); (embryonic stage 11, RNA in situ)
- mRpS5: (embryonic stage 12, RNA in situ); (embryonic stage 11, RNA in situ)
- CHES-1-like: (embryonic stage 11, RNA in situ); (embryonic stage 12, RNA in situ)
- ed: (embryonic stage 12, RNA in situ); (embryonic stage 11, RNA in situ)
- CG8306: (embryonic stage 11, RNA in situ); (embryonic stage 12, RNA in situ)
- E2f2: (embryonic stage 12, RNA in situ); (embryonic stage 11, RNA in situ)
- RpS12: (embryonic stage 12, RNA in situ); (embryonic stage 11, RNA in situ)
- CG6028: (embryonic stage 12, RNA in situ); (embryonic stage 11, RNA in situ)
- CG8064 (uncharacterized protein): (embryonic stage 12, RNA in situ); (embryonic stage 11, RNA in situ)
- schlank: (embryonic stage 12, RNA in situ); (embryonic stage 11, RNA in situ)
- rpr: (embryonic stage 12, RNA in situ); (embryonic stage 11, in situ reporter) PMID:10778860; 1 more
- Rrp5: (embryonic stage 11, RNA in situ); (embryonic stage 12, RNA in situ)
- CG9743: (embryonic stage 12, RNA in situ); (embryonic stage 11, RNA in situ)
- Trl: (embryonic stage 12, RNA in situ); (embryonic stage 11, RNA in situ)
- Tet: (embryonic stage 11, RNA in situ); (embryonic stage 12, RNA in situ)
- pyd: (embryonic stage 11, RNA in situ); (embryonic stage 12, RNA in situ)
- Poxm: (embryonic stage 9, RNA in situ); (embryonic stage 10, RNA in situ)
- ap: (embryonic stage 11, RNA in situ); (embryonic stage 12, RNA in situ)
- CG11857: (embryonic stage 11, RNA in situ); (embryonic stage 12, RNA in situ)
- dpy: (embryonic stage 12, RNA in situ); (embryonic stage 11, RNA in situ)
- twr: (embryonic stage 11, RNA in situ); (embryonic stage 12, RNA in situ)
- SdhC: (embryonic stage 12, RNA in situ); (embryonic stage 11, RNA in situ)
- Nmd3: (embryonic stage 12, RNA in situ); (embryonic stage 11, RNA in situ)
- nyo: (embryonic stage 11, RNA in situ); (embryonic stage 12, RNA in situ)
- tipE: (embryonic stage 12, RNA in situ); (embryonic stage 11, RNA in situ)
- nop5 (nop5): (embryonic stage 11, RNA in situ); (embryonic stage 12, RNA in situ)
- cysu: (embryonic stage 11, RNA in situ); (embryonic stage 12, RNA in situ)
- Polr2E: (embryonic stage 12, RNA in situ); (embryonic stage 11, RNA in situ)
- Pax: (embryonic stage 10, RNA in situ) PMID:11179695; (embryonic stage 12, RNA in situ); 1 more
- Glut4EF: (embryonic stage 11, RNA in situ); (embryonic stage 12, RNA in situ)
- lncRNA:CR33987: (embryonic stage 12, RNA in situ); (embryonic stage 11, RNA in situ)
- CG11134: (embryonic stage 12, RNA in situ); (embryonic stage 11, RNA in situ)
- LanA: (embryonic stage 11, RNA in situ); (embryonic stage 12, RNA in situ)
- Cam: (embryonic stage 11, RNA in situ); (embryonic stage 10, RNA in situ); 2 more
- pdgy: (embryonic stage 12, RNA in situ); (embryonic stage 11, RNA in situ)
- AIMP1: (embryonic stage 11, RNA in situ); (embryonic stage 12, RNA in situ)
- Cerk (Ceramide kinase): (embryonic stage 12, RNA in situ); (embryonic stage 11, RNA in situ)
- lolal: (embryonic stage 12, RNA in situ); (embryonic stage 11, RNA in situ)
- RhoGEF64C: (embryonic stage 11, RNA in situ); (embryonic stage 12, RNA in situ)
- GEFmeso: (embryonic stage 11, RNA in situ); (embryonic stage 12, RNA in situ)
- chas: (embryonic stage 12, RNA in situ); (embryonic stage 11, RNA in situ)
- l(2)k01209: (embryonic stage 11, RNA in situ); (embryonic stage 12, RNA in situ)
- Usp5: (embryonic stage 11, RNA in situ); (embryonic stage 12, RNA in situ)
- Pdhb: (embryonic stage 11, RNA in situ); (embryonic stage 12, RNA in situ)
- Sam-S: (embryonic stage 12, RNA in situ); (embryonic stage 11, RNA in situ)
- CG5033: (embryonic stage 11, RNA in situ); (embryonic stage 12, RNA in situ)
- glob1: (embryonic stage 9, immunohistochemistry) PMID:26426154; (embryonic stage 8, immunohistochemistry) PMID:26426154; 12 more
- row: (embryonic stage 12, RNA in situ); (embryonic stage 11, RNA in situ)
- CG9747 (uncharacterized protein): (embryonic stage 12, RNA in situ); (embryonic stage 11, RNA in situ)
- BobB: (embryonic stage 10, RNA in situ) PMID:22504274; (embryonic stage 9, RNA in situ) PMID:22504274
- sktl: (embryonic stage 11, RNA in situ); (embryonic stage 12, RNA in situ); 2 more
- spas: (embryonic stage 11, RNA in situ) PMID:12908108; (embryonic stage 10, RNA in situ) PMID:12908108; 1 more
- CD98hc: (embryonic stage 11, RNA in situ); (embryonic stage 12, RNA in situ)
- CG32026: (embryonic stage 11, RNA in situ); (embryonic stage 12, RNA in situ)
- CG4914: (embryonic stage 11, RNA in situ); (embryonic stage 12, RNA in situ)
- Sans: (embryonic stage 12, RNA in situ); (embryonic stage 11, RNA in situ)
- CG8745 (uncharacterized protein): (embryonic stage 11, RNA in situ); (embryonic stage 12, RNA in situ)
- Indy: (embryonic stage 12, RNA in situ); (embryonic stage 11, RNA in situ)
- Tmhs (Tetraspan membrane protein in hair cell stereocilia): (embryonic stage 11, RNA in situ); (embryonic stage 12, RNA in situ)
- Septin2 (Septin 2): (embryonic stage 12, RNA in situ); (embryonic stage 11, RNA in situ)
- Akt: (embryonic stage 11, RNA in situ); (embryonic stage 12, RNA in situ)
- Mvk (Mevalonate kinase): (embryonic stage 12, RNA in situ); (embryonic stage 11, RNA in situ)
- CG15005 (uncharacterized protein): (embryonic stage 12, RNA in situ); (embryonic stage 11, RNA in situ)
- spir: (embryonic stage 12, RNA in situ); (embryonic stage 11, RNA in situ)
- CG6055: (embryonic stage 12, RNA in situ); (embryonic stage 11, RNA in situ)
- mRpL14: (embryonic stage 12, RNA in situ); (embryonic stage 11, RNA in situ)
- CG10702: (embryonic stage 12, RNA in situ); (embryonic stage 11, RNA in situ)
- ct: (embryonic stage 11, RNA in situ); (embryonic stage 12, RNA in situ)
- CG3097: (embryonic stage 12, RNA in situ); (embryonic stage 11, RNA in situ)
- CG42507: (embryonic stage 12, RNA in situ); (embryonic stage 11, RNA in situ)
- CG42673: (embryonic stage 11, RNA in situ); (embryonic stage 12, RNA in situ)
- CG8468: (embryonic stage 12, RNA in situ); (embryonic stage 11, RNA in situ)
- cora: (embryonic stage 11, RNA in situ); (embryonic stage 12, RNA in situ)
- CG34179: (embryonic stage 11, RNA in situ); (embryonic stage 12, RNA in situ)
- Ak2: (embryonic stage 12, RNA in situ); (embryonic stage 11, RNA in situ)
- Cpr: (embryonic stage 12, RNA in situ); (embryonic stage 11, RNA in situ)
- mRpL12: (embryonic stage 12, RNA in situ); (embryonic stage 11, RNA in situ)
- CG17544: (embryonic stage 10, RNA in situ); (embryonic stage 9, RNA in situ); 2 more
- pxb: (embryonic stage 12, RNA in situ); (embryonic stage 11, RNA in situ)
- Uba1: (embryonic stage 11, RNA in situ); (embryonic stage 12, RNA in situ)
- CG3184: (embryonic stage 12, RNA in situ); (embryonic stage 11, RNA in situ)
- RPA1: (embryonic stage 12, RNA in situ); (embryonic stage 11, RNA in situ)
- vari (varicose): (embryonic stage 11, RNA in situ); (embryonic stage 12, RNA in situ)
- Gli: (embryonic stage 12, RNA in situ); (embryonic stage 11, RNA in situ)
- dlp: (embryonic stage 11, RNA in situ); (embryonic stage 12, RNA in situ)
- Blimp-1: (embryonic stage 11, RNA in situ); (embryonic stage 12, RNA in situ)
- CG31100: (embryonic stage 12, RNA in situ); (embryonic stage 11, RNA in situ)
- Oseg4: (embryonic stage 12, RNA in situ); (embryonic stage 11, RNA in situ)
- ATPsynC: (embryonic stage 11, RNA in situ); (embryonic stage 12, RNA in situ)
- pbl: (embryonic stage 12, RNA in situ) PMID:23041176
- Pgant4: (embryonic stage 11, RNA in situ) PMID:16251381; (embryonic stage 9, RNA in situ) PMID:16251381; 1 more
- Mccc2: (embryonic stage 12, RNA in situ); (embryonic stage 11, RNA in situ)
- ATPsynD: (embryonic stage 11, RNA in situ); (embryonic stage 12, RNA in situ)
- Noc1: (embryonic stage 11, RNA in situ); (embryonic stage 12, RNA in situ)
- Ip6k: (embryonic stage 12, RNA in situ); (embryonic stage 11, RNA in situ)
- Doc1: (embryonic stage 11, RNA in situ); (embryonic stage 12, RNA in situ)
- Rbp1: (embryonic stage 11, RNA in situ); (embryonic stage 12, RNA in situ)
- Elp2: (embryonic stage 12, RNA in situ); (embryonic stage 11, RNA in situ)
- rump: (embryonic stage 12, RNA in situ); (embryonic stage 11, RNA in situ)
- ND-13B: (embryonic stage 11, RNA in situ); (embryonic stage 12, RNA in situ)
- CG9346: (embryonic stage 11, RNA in situ); (embryonic stage 12, RNA in situ)
- Acat2: (embryonic stage 12, RNA in situ); (embryonic stage 11, RNA in situ)
- bab2: (embryonic stage 11, RNA in situ); (embryonic stage 12, RNA in situ)
- Cont: (embryonic stage 12, RNA in situ); (embryonic stage 11, RNA in situ)
- Fkbp39 (FK506-binding protein 39kD): (embryonic stage 11, RNA in situ); (embryonic stage 12, RNA in situ)
- Hr39: (embryonic stage 12, RNA in situ); (embryonic stage 11, RNA in situ)
- Uba5: (embryonic stage 12, RNA in situ); (embryonic stage 11, RNA in situ)
- link: (embryonic stage 11, RNA in situ); (embryonic stage 12, RNA in situ)
- pasi1: (embryonic stage 12, RNA in situ); (embryonic stage 11, RNA in situ)
- Hr3: (embryonic stage 12, RNA in situ); (embryonic stage 11, RNA in situ)
- rau: (embryonic stage 11, RNA in situ); (embryonic stage 12, RNA in situ)
- CG13005: (embryonic stage 11, RNA in situ); (embryonic stage 12, RNA in situ)
- RpL3: (embryonic stage 12, RNA in situ); (embryonic stage 11, RNA in situ)
- Tom20: (embryonic stage 12, RNA in situ); (embryonic stage 11, RNA in situ)
- ry: (embryonic stage 12, RNA in situ); (embryonic stage 11, RNA in situ)
- CG12592: (embryonic stage 12, RNA in situ); (embryonic stage 11, RNA in situ)
- gcl: (embryonic stage 12, RNA in situ); (embryonic stage 11, RNA in situ)
- sax: (embryonic stage 12, RNA in situ); (embryonic stage 11, RNA in situ)
- CG6937: (embryonic stage 11, RNA in situ); (embryonic stage 12, RNA in situ)
- Pgant6 (Polypeptide N-Acetylgalactosaminyltransferase 6): (embryonic stage 13, RNA in situ) PMID:16251381; (embryonic stage 12, RNA in situ) PMID:16251381
- ttk: (embryonic stage 11, RNA in situ); (embryonic stage 12, RNA in situ)
- CG13850: (embryonic stage 12, RNA in situ); (embryonic stage 11, RNA in situ)
- bys: (embryonic stage 11, RNA in situ); (embryonic stage 12, RNA in situ)
- Doc2: (embryonic stage 12, RNA in situ); (embryonic stage 11, RNA in situ)
- Aos1: (embryonic stage 12, RNA in situ); (embryonic stage 11, RNA in situ)
- CG7675: (embryonic stage 11, RNA in situ); (embryonic stage 12, RNA in situ)
- boi: (embryonic stage 12, RNA in situ); (embryonic stage 11, RNA in situ)
- CG9300 (uncharacterized protein): (embryonic stage 12, RNA in situ); (embryonic stage 11, RNA in situ)
- Elp3: (embryonic stage 11, RNA in situ); (embryonic stage 12, RNA in situ)
- AMPdeam: (embryonic stage 12, RNA in situ); (embryonic stage 11, RNA in situ)
- CG1233: (embryonic stage 11, RNA in situ); (embryonic stage 12, RNA in situ)
- feo: (embryonic stage 11, RNA in situ); (embryonic stage 12, RNA in situ)
- CG33502: (embryonic stage 11, RNA in situ); (embryonic stage 12, RNA in situ)
- Rab5: (embryonic stage 12, RNA in situ); (embryonic stage 11, RNA in situ)
- Mhcl: (embryonic stage 11, RNA in situ); (embryonic stage 12, RNA in situ)
- eEF1delta: (embryonic stage 12, RNA in situ); (embryonic stage 11, RNA in situ)
- tw: (embryonic stage 10, RNA in situ) PMID:15271988
- Ipo9: (embryonic stage 12, RNA in situ); (embryonic stage 11, RNA in situ)
- CG7519: (embryonic stage 11, RNA in situ); (embryonic stage 12, RNA in situ)
- papi: (embryonic stage 12, RNA in situ); (embryonic stage 11, RNA in situ)
- CG11076: (embryonic stage 11, RNA in situ); (embryonic stage 12, RNA in situ)
- CG11069: (embryonic stage 12, RNA in situ); (embryonic stage 11, RNA in situ)
- HGTX: (embryonic stage 8, RNA in situ) PMID:12128210
- ATP6AP2: (embryonic stage 12, RNA in situ); (embryonic stage 11, RNA in situ)
- Arp1 (Actin-related protein 1): (embryonic stage 12, RNA in situ); (embryonic stage 11, RNA in situ)
- wrm1: (embryonic stage 12, RNA in situ); (embryonic stage 11, RNA in situ)
- CG18507: (embryonic stage 11, RNA in situ); (embryonic stage 12, RNA in situ)
- miple2 (midkine and pleiotrophin 2): (embryonic stage 12, RNA in situ); (embryonic stage 11, RNA in situ)
- cdi: (embryonic stage 11, RNA in situ) PMID:10390152; (embryonic stage 13, RNA in situ) PMID:10390152; 1 more
- Pitslre: (embryonic stage 12, RNA in situ); (embryonic stage 11, RNA in situ)
- CG7841: (embryonic stage 12, RNA in situ); (embryonic stage 11, RNA in situ)
- Sirup (Starvation-upregulated protein): (embryonic stage 12, RNA in situ); (embryonic stage 11, RNA in situ)
- ps (pasilla): (embryonic stage 11, RNA in situ); (embryonic stage 12, RNA in situ)
- dachs: (embryonic stage 12, RNA in situ); (embryonic stage 11, RNA in situ)
- Vha36-1: (embryonic stage 12, RNA in situ); (embryonic stage 11, RNA in situ)
- BicD: (embryonic stage 11, RNA in situ); (embryonic stage 12, RNA in situ)
- CG5928: (embryonic stage 11, RNA in situ); (embryonic stage 12, RNA in situ)
- Rs1 (Rs1): (embryonic stage 12, RNA in situ); (embryonic stage 11, RNA in situ)
- Bap60 (Brahma associated protein 60kD): (embryonic stage 12, RNA in situ); (embryonic stage 11, RNA in situ)
